GO term: methylcrotonoyl-CoA carboxylase complex
Species: Macaca mulatta
Database: Gene Ontology annotations
Description: A protein complex capable of methylcrotonoyl-CoA carboxylase activity. In mammals, it is a mitochondrial complex comprising a dodecamer of 6 alpha and 6 beta subunits: MCCC-alpha has a covalently bound biotin essential for the ATP-dependent carboxylation; MCCC-beta possesses carboxyltransferase activity which presumably is essential for binding to 3-methylcrotonyl-CoA.
Identifier: GO:1905202
Parent terms: is a catalytic complex
Aspect: cellular component
Evidence codes: IBA biological aspect of ancestor; IEA electronic annotation

Genes annotated directly (2):
- MCCC1 (methylcrotonyl-CoA carboxylase subunit 1): part of, IEA
- MCCC2 (methylcrotonyl-CoA carboxylase subunit 2): part of, IBA; IEA
